# regulation of interferon-beta production

Organism: Sus scrofa
Source: Gene Ontology annotations
Aspect: biological process
Evidence codes: IEA electronic annotation

Any process that modulates the frequency, rate, or extent of interferon-beta production.

Genes annotated directly (1):
- RNF216 (ring finger protein 216): involved in, IEA

Further genes annotated to more specific terms (39):
MORC3, POLR3B, PTPN22, DDX3X, OAS1, ISG15, IRF5, PTPN11, CACTIN, MAVS, POLR3F, POLR3D, OAS2, IRF1, DHX9, TLR4, POLR3A, IFIH1, POLR3C, TLR7, IRF3, TOMM70, TLR3, TRIM65, STING1,
TLR8, REL, RIGI, PPM1B, RELB, TRAIP, TBK1, DHX35, HSP90AA1, RNF135, RIOK3, ARRDC4, TLR9, HMGB2

Identifier: GO:0032648
Synonyms: regulation of IFN-beta production
Parent terms: is a regulation of type I interferon production
Regulates: regulates interferon-beta production
Child terms with annotated genes: negative regulation of interferon-beta production (6); positive regulation of interferon-beta production (33)
